Sargocentron microstoma: curated Gene Ontology annotations
Source: UniProt-GOA
Evidence codes: ISS sequence or structural similarity

11-cis retinal binding (molecular function, GO:0005502)
- rho (Rhodopsin): enables, ISS

G protein-coupled photoreceptor activity (molecular function, GO:0008020)
- rho: enables, ISS

G protein-coupled opsin signaling pathway (biological process, GO:0016056)
- rho: involved in, ISS

absorption of visible light (biological process, GO:0016038)
- rho: involved in, ISS

transducin-mediated opsin signaling pathway (biological process, GO:0141190)
- rho: involved in, ISS

membrane (cellular component, GO:0016020)
- rho: located in, ISS

photoreceptor disc membrane (cellular component, GO:0097381)
- rho: located in, ISS

plasma membrane (cellular component, GO:0005886)
- rho: located in, ISS
